PHF8 H1-hESC hg19
Homo sapiens, Enrichr library ENCODE TF ChIP-seq 2015

Set type: target genes near binding peaks of a transcription factor in ChIP experiments
Resource: http://genome.ucsc.edu/ENCODE/downloads.html

Genes (1999):
A1BG, AAGAB, AAR2, AASDH, AASDHPPT, ABCB4, ABCB6, ABCC4, ABCC5, ABCD3, ABCF3, ABTB1, ACAD11, ACAD8, ACAD9, ACBD3, ACOT1, ACOT8, ACOX1, ACP2, ACSF2, ACTB, ACTR10, ACTR2, ADAM19,
ADAMTS10, ADAMTS20, ADAMTS6, ADAT2, ADCY1, ADCY6, ADD1, ADGRG1, ADGRG6, ADGRV1, ADIPOR1, ADIPOR2, ADK, ADPGK, ADPRM, ADRA2A, ADSL, AGL, AGO2, AGO3, AGO4, AGPS, AHI1-DT, AHSA2P, AK4,
AK9, AKAP11, AKAP5, ALDH2, ALDH4A1, ALG14, ALG3, ALKBH1, ALKBH4, ALKBH5, ALKBH7, ALYREF, AMIGO1, AMMECR1L, AMZ2P1, ANAPC1, ANAPC2, ANAPC4, ANGPTL4, ANKRD12, ANKRD13A, ANKRD17, ANKRD31, ANKRD37, ANKRD39,
ANKRD50, ANO5, ANO9, ANPEP, ANXA4, AP3S1, AP5M1, APBB3, APCDD1, APEX1, APLF, APMAP, APOBEC3B, AQP11, AREL1, ARFGEF2, ARFGEF3, ARFIP2, ARHGAP10, ARHGAP11A, ARHGAP45, ARHGDIA, ARHGEF10L, ARHGEF18, ARHGEF37,
ARID3A, ARID3B, ARID4B, ARL15, ARL16, ARL2BP, ARL3, ARL5B, ARL6IP1, ARMC6, ARMC7, ARMC9, ARPC1A, ARPC5L, ARRB2, ARSJ, ARSK, ARVCF, AS3MT, ASAH2B, ASCC3, ASH2L, ASIC1, ASL, ASTE1,
ATAD2B, ATE1, ATF7, ATG14, ATG16L2, ATOX1, ATP10D, ATP1A1-AS1, ATP2A3, ATP2B4, ATP5F1C, ATP5F1E, ATP5MK, ATP6AP2, ATP6V0D1, ATP6V1C1, ATP8B5P, ATP9A, ATPAF1, ATR, ATRN, AVL9, AZIN2, B3GALT5-AS1, B3GNT2,
B4GALT7, B9D1, BABAM2, BACC1, BAMBI, BANP, BARD1, BBS10, BBS4, BCAM, BCL10, BCL2L13, BCL2L2, BCL2L2-PABPN1, BCL7B, BCL7C, BET1, BICC1, BLTP2, BLVRA, BMP2, BMPR2, BMS1P4, BOK-AS1, BOLA3,
BPHL, BPTF, BRAP, BRSK1, BRWD1, BSN-DT, BTBD10, BTBD19, BTD, BUB1, BUD23, C11orf24, C11ORF48, C11orf91, C16orf46, C17orf58, C18ORF21, C19orf25, C1D, C1orf74, C1QL1, C1R, C22orf23, C2CD2, C2CD4C,
C2orf68, C3orf38, C5orf22, C6orf52, C9orf78, CA2, CAB39L, CABIN1, CAHM, CALR, CALU, CALY, CAMK2D, CAMK2N1, CAMK2N2, CAMK4, CANT1, CAPN5, CAPZA1, CARINH, CASC2, CASK, CASP9, CAT, CAV1,
CBX2, CCDC134, CCDC136, CCDC137, CCDC169, CCDC169-SOHLH2, CCDC170, CCDC174, CCDC180, CCDC181, CCDC28A, CCDC62, CCDC63, CCDC7, CCDC71, CCDC77, CCDC85A, CCDC85C, CCDC87, CCDC88A, CCDC9, CCN3, CCNI, CCT5, CCT6A2P,
CCT6B, CCT8, CD2BP2, CD40, CD47, CDC26, CDC37L1, CDC42EP1, CDCA4, CDCA5, CDCA7L, CDCA8, CDH23, CDIN1, CDK11A, CDK11B, CDK5R1, CDK9, CDKL3, CDX4, CDYL2, CEMIP, CENPF, CENPH, CENPL,
CENPQ, CEP104, CEP162, CEP350, CEP57L1, CEP70, CERCAM, CES2, CFAP144, CFAP36, CGN, CHAMP1, CHCHD1, CHCHD6, CHD6, CHD8, CHERP, CHIC2, CHKA, CHMP1A, CHPF2, CHRDL1, CHST12, CHST13, CHST3,
CHSY3, CIAPIN1, CIB2, CIMAP3, CIMIP5, CISD3, CITED1, CKAP4, CKMT2, CLCN7, CLHC1, CLIP1, CLIP3, CLSTN1, CLUH, CLVS2, CMC1, CNDP2, CNKSR1, CNOT1, CNOT11, COA4, COG8, COL1A2, COL21A1,
COL23A1, COL6A2, COL9A2, COMMD3, COMMD3-BMI1, COMT, COPG1, COPS4, COPS7B, COPS9, COQ9, CORO1A, COX11, COX20, COX7A2, CPAMD8, CPE, CPLANE2, CPQ, CPSF7, CPTP, CREB3, CRTC1, CRYZ, CSNK1G2,
CSNK2A2, CSTF2, CSTF2T, CSTF3, CT62, CTF1, CTH, CTHRC1, CTNNA1, CTNNA2, CTNND2, CTNS, CTSA, CTSD, CTTNBP2NL, CUL9, CUZD1, CWC25, CWF19L1, CYB5R1, CYP2J2, CYP4V2, CZIB, DAAM1, DAAM2,
DACH2, DAP, DARS2, DBP, DCAF17, DCBLD2, DCLRE1B, DCPH1, DCTN5, DCTPP1, DDB1, DDB2, DDOST, DDX19A, DDX23, DDX31, DDX39A, DDX41, DDX46, DDX54, DDX55, DECR2, DEDD, DEF8, DELE1,
DENND2C, DENND5A, DEPDC1B, DEPDC7, DFFB, DGAT2, DGCR6L, DGKE, DHCR24, DHCR7, DHDDS, DHRS1, DHX57, DIAPH3, DICER1, DIDO1, DISP1, DIXDC1, DLG4, DLG5, DLGAP1, DLL3, DLX1, DNAAF11, DNAAF5,
DNAAF9, DNAH11, DNAH7, DNAJA3, DNAJA4, DNAJB6, DNAJC10, DNAJC28, DNAJC5, DNAL1, DNASE1L2, DOC2A, DOCK11, DOCK7, DOLK, DPY19L2P2, DPY19L4, DPY30, DPYSL5, DR1, DRAM2, DRAP1, DRD4, DRG1, DSCC1,
DSG2, DSN1, DTWD1, DTYMK, DUOXA1, DUS4L, DUSP1, DUSP14, DUSP4, DXO, DYNC2I1, DYNLT5, DZANK1, E2F7, EBLN3P, ECE1, ECHDC1, ECHS1, ECT2L, EEF1AKMT2, EEPD1, EFCAB13, EFNB3, EHMT1, EIF1B,
EIF2B1, EIF3D, EIF3J, EIF3K, EIF4A3, EIF4H, EIPR1, ELAPOR1, ELAPOR2, ELL3, ELOB, ELOF1, ELOVL6, ELP3, ELP4, EMC2, EME1, EML5, ENAH, ENDOD1, ENDOV, ENO4, ENPP1, ENTREP2, EOGT,
EOLA2, EPG5, EPM2AIP1, EPN1, ERBB2, ERBB3, ERCC4, ERCC5, ERCC6, ERG28, ERN2, ESPN, ESRP1, ESRRG, ETF1, EXO5, EXOC2, EXOC5, EXOSC9, EXTL1, EXTL3, EZH2, F7, FADS6, FAM111A,
FAM114A2, FAM120A2P, FAM149A, FAM149B1, FAM161B, FAM162A, FAM171B, FAM174A, FAM217A, FAM229B, FAM86C1P, FAM86DP, FAM86EP, FAN1, FANCD2, FANCE, FANCI, FARP1, FASTKD4, FAU, FBXL18, FBXL21P, FBXL5, FBXL6, FBXO10,
FBXO30, FBXO32, FBXO38, FBXO42, FBXO47, FBXW2, FBXW9, FDXACB1, FER1L5, FERMT2, FGF18, FGFR1OP2, FGGY, FHIP1A, FHIP2B, FHOD3, FIG4, FIGNL1, FKRP, FLAD1, FLJ33065, FMC1, FN3K, FNIP2, FOXD3,
FOXM1, FOXRED1, FPGT, FPGT-TNNI3K, FRA10AC1, FRG1, FRMPD1, FSIP1, FTH1, FUBP1, FUBP3, FUS, FYRD1, FZD2, FZD9, GABARAP, GABPB1-IT1, GALNS, GALR1, GAS2L3, GAS5, GATC, GCAT, GCC2, GEMIN4,
GEN1, GFM2, GFPT1, GGCX, GIN1, GIT1, GLMN, GLOD4, GLT8D1, GLYCTK, GMIP, GNA11, GNAI3, GNB1L, GNL3L, GNMT, GNPTG, GNS, GOLGA1, GOLGA5, GOLGA8B, GOLGB1, GOLIM4, GOLM2, GOPC,
GORAB, GPAA1, GPALPP1, GPAM, GPAT4, GPATCH2L, GPATCH4, GPD1L, GPR139, GPR158, GPR3, GPR37L1, GPX1, GRAMD1C, GREB1L, GRHPR, GSEC, GSTCD, GSTM1, GTF2F2, GTF2H1, GTF2H2C_2, GTF2H3, GTF3C4, GTF3C5,
GTPBP4, GTSE1, GUCY1A2, H2AC11, H2AC12, H2AZ2, H3-3A, H3P6, HAPSTR1, HARS2, HAS2-AS1, HAUS2, HAX1, HCFC2, HCG11, HCN3, HDAC10, HDHD2, HDLBP, HEATR1, HEATR6, HEBP2, HELLS, HELQ, HEMK1,
HERC1, HEXA-AS1, HGS, HHEX, HHIPL1, HIGD2A, HIGD2B, HMGN1, HMMR, HMSD, HNRNPA1L2, HNRNPR, HOOK3, HOXB9, HPSE, HS1BP3, HSCB, HSD17B11, HSF1, HSP90AA1, HSPA5, HSPG2, HTRA3, HUNK, HYDIN,
HYI, HYOU1, IARS1, IBTK, IDH3B, IDI1, IFIH1, IFT122, IFT22, IFT46, IFT56, IFT70A, IFT88, IKZF2, IKZF5, IL15, IL17RC, IL1RAPL2, IL4I1, ILRUN, IMPDH1, INF2, ING5, INPP5A, INSIG1,
INTS1, INTS13, INTS15, INTS3, INTS7, INVS, IP6K1, IPO13, IPPK, IQCB1, IQCC, IRF2BP2, IST1, ITGB1, ITGB1BP1, ITGB3BP, IVD, IWS1, JAG2, JPH2, KAT8, KATNIP, KAZN, KBTBD2, KBTBD4,
KCNA3, KCNAB2, KCNB1, KCNC4, KCND1, KCNE3, KCNF1, KCNJ2-AS1, KCNK15, KCNQ4, KCTD10, KCTD11, KCTD13, KCTD5, KCTD6, KDM4C, KDM6A, KDR, KHDRBS1, KHNYN, KIAA0319, KIAA0513, KIAA0586, KIAA0753, KIAA1586,
KICS2, KIF18A, KIF18B, KIF1B, KIF1C, KIF20B, KIF22, KIF3B, KLC4, KLF3, KLF4, KLF6, KLF7, KLHDC4, KLHDC8B, KLHL12, KLHL2, KLHL5, KRAS, KRTAP12-3, KSR2, L3MBTL1, LAD1, LAMC2, LAMP1,
LAMTOR4, LARP1, LAYN, LCA5, LCMT1, LDLRAD3, LEO1, LHFPL4, LIMA1, LIMS1, LIN7C, LINC00265, LINC00485, LINC00526, LINC02872, LLPH, LNX1, LOC100127983, LOC100128071, LOC100128788, LOC100129662, LOC100130581, LOC100130855, LOC100131067, LOC100131208,
LOC100268168, LOC100288974, LOC100289341, LOC100289495, LOC100294362, LOC100302401, LOC100499484, LOC100505666, LOC100505687, LOC100505894, LOC100506233, LOC100506994, LOC100507053, LOC100507246, LOC100507266, LOC100507564, LOC100616668, LOC147804, LOC150776, LOC253039, LOC257396, LOC283050, LOC283481, LOC284648, LOC344595,
LOC375190, LOC375196, LOC388588, LOC389033, LOC389705, LOC400657, LOC401074, LOC401397, LOC439949, LOC439994, LOC440288, LOC441242, LOC642852, LOC643542, LOC645513, LOC678655, LOC728012, LOC728613, LOC728739, LOC730101, LOC731223, LOC80054, LOC96610, LPCAT3, LPIN3,
LPP, LRBA, LRIG2, LRP1, LRPPRC, LRRC25, LRRC40, LRRC42, LRRC57, LRRFIP1, LRRFIP2, LRRIQ3, LSM1, LSM3, LSM7, LSR, LTBP1, LTF, LTN1, LTV1, LUC7L3, LYAR, LYSMD3, LZTFL1, M6PR,
MAB21L2, MAD2L1, MAGOH, MAN2B1, MAN2B2, MANSC1, MAP1LC3B, MAP2, MAP2K2, MAP2K3, MAP2K5, MAP3K11, MAP3K13, MAP3K9, MAP4K3, MAP4K4, MAP7, MAPK8IP3, MAPKBP1, MARCKS, MARF1, MATCAP1, MATCAP2, MATN3, MAU2,
MAZ, MBNL2, MBOAT1, MCAM, MCCC2, MCMBP, MCOLN2, MCRIP1, MDFI, MDH2, MEAF6, MED10, MED18, MED28, MED6, MED8, MEF2A, MERTK, MET, METTL15, METTL24, METTL25, MEX3B, MFAP3, MFSD2B,
MGAT2, MGAT4A, MIMS1, MINDY4, MIOS, MIPOL1, MIR152, MIR155HG, MIR203A, MIR2110, MIR302A, MIR3180-5, MIR31HG, MIR3936HG, MIR4449, MIR4523, MIR4707, MIR4710, MIR4754, MIR503, MIR762, MIXL1, MKLN1, MKNK2, MKRN2,
MLH1, MLXIP, MMP23B, MMS22L, MMUT, MOB3A, MOCS2, MOGAT1, MON1B, MON2, MOSMO, MPC1, MPDU1, MPI, MPLKIP, MRE11, MRGPRF, MRM1, MRM2, MRPL12, MRPL14, MRPL15, MRPL20, MRPL22, MRPL27,
MRPL32, MRPL37, MRPL39, MRPL43, MRPL49, MRPL58, MRPS14, MRPS16, MRPS27, MRTFA, MRTFB, MSRB1, MTG2, MTHFD1, MTHFD2L, MTHFSD, MTMR1, MTMR10, MTMR7, MTNR1A, MTRF1L, MTRR, MUM1, MVB12B, MX1,
MXD4, MYADM, MYBBP1A, MYBL1, MYNN, MYO18A, MYO6, MYO9A, MYO9B, MYORG, MYRIP, MZT2B, NAA38, NAA60, NACAD, NAMPT, NANP, NAT9, NCAPD3, NCAPG, NCBP2, NCSTN, NDNF, NDOR1, NDUFA13,
NDUFAF5, NDUFAF6, NDUFAF7, NDUFB5, NDUFB9, NDUFS3, NDUFS8, NECAP1, NECAP2, NECTIN3, NEFM, NELFB, NEU3, NFATC2, NFATC3, NFATC4, NFE2L1, NFKB2, NFRKB, NFYA, NGRN, NHSL2, NICN1, NIFK, NIPAL1,
NIPSNAP3B, NIT1, NIT2, NKAIN2, NKAIN3, NKX6-1, NMB, NOD1, NOL7, NOP14, NOP2, NOP56, NPB, NPC1, NPHP1, NPTX2, NPY1R, NQO1, NRARP, NRDC, NRGN, NSD3, NSDHL, NSL1, NSRP1,
NSUN2, NSUN6, NTHL1, NTPCR, NTSR1, NUCB2, NUDT1, NUDT18, NUDT22, NUDT4, NUFIP1, NUP107, NUP155, NUP188, NUP214, NUP50, NUSAP1, NXPH2, NXPH3, NXPH4, OAZ2, OGFOD1, OGFOD3, OLFML2B, OPLAH,
ORAI1, ORAI2, ORAI3, ORC3, ORC5, ORMDL1, ORMDL3, OSGEP, OSTM1, OVOL1, OXGR1, OXR1, P2RY8, P4HA2, PABIR1, PACRGL, PACSIN3, PAFAH2, PALB2, PALS1, PALS2, PAN2, PAPOLA, PARD3B, PARK7,
PARPBP, PAXBP1-AS1, PAXX, PBX2, PCBD2, PCBP1, PCCA, PCDHGB1, PCGF1, PCMTD2, PCNA-AS1, PCNT, PDE1C, PDIA4, PDK1, PDPN, PDSS1, PDSS2, PECR, PEDS1, PEDS1-UBE2V1, PEPD, PER2, PEX1, PEX11A,
PEX39, PEX6, PFDN1, PFDN5, PFN2, PGAP3, PGBD2, PGM2L1, PHOX2A, PHPT1, PHRF1, PIF1, PIGH, PIGK, PIGP, PIK3AP1, PIKFYVE, PILRB, PINX1, PIP4K2C, PITHD1, PITPNB, PITPNC1, PKMYT1, PKN1,
PKP2, PLA2G15, PLCB3, PLCD3, PLCG1, PLCXD1, PLD1, PLD2, PLEKHG3, PLEKHG6, PLEKHH1, PLEKHJ1, PLK3, PLPPR4, PLS1, PLXND1, PMS2P5, PNPLA5, PNRC2, POGLUT1, POLA2, POLD2, POLDIP2, POLE4, POLG2,
POLR1C, POLR1H, POLR2A, POLR2F, POLR2J, POLR2J3, POLR3D, POP4, POR, POU4F2, PPCS, PPDPF, PPFIBP1, PPHLN1, PPID, PPM1G, PPOX, PPP1CC, PPP1R1B, PPP1R21, PPP1R37, PPP1R3C, PPP1R3F, PPP1R3G, PPP2CA,
PPP2R5B, PPP4R1, PPP6R3, PPT1, PPWD1, PQBP1, PRCC, PRDM10-DT, PRDX6, PRELID2, PREPL, PREX2, PRICKLE1, PRICKLE3, PRIM2, PRKAA1, PRKAB2, PRKACB, PRKCA, PRKCD, PRKCH, PRKRIP1, PRMT2, PRMT7, PRMT9,
PROP1, PRORSD1P, PRPF4, PRPF40B, PRR5, PRR5-ARHGAP8, PRRG4, PRRT4, PRSS12, PRSS35, PRTFDC1, PRUNE2, PSAT1, PSMA3, PSMA5, PSMC6, PSMD7, PSME4, PSMG1, PTCD1, PTOV1, PTPDC1, PTPN1, PTPN18, PTPN3,
PTPN6, PTPRG, PTRH1, PTRH2, PTRHD1, PURB, PXYLP1, PYCR3, PYGO1, QARS, QPRT, QRSL1, QSER1, QTRT2, RAB15, RAB24, RAB25, RAB32, RAB33B, RAB40C, RAB4A, RAB4B, RAB4B-EGLN2, RAB8B, RABEP1,
RABEP2, RABEPK, RABL3, RAD52, RAET1K, RALA, RALGAPB, RAMAC, RANBP10, RANBP6, RAPH1, RASD1, RASGEF1C, RASGRF2, RASSF10, RASSF3, RASSF5, RAVER2, RB1, RBBP5, RBIS, RBKS, RBM27, RBM34, RBM4,
RBM8A, RBSN, RCE1, RCHY1, RCL1, RCOR2, RECQL, RECQL4, RFNG, RFXANK, RGS7BP, RHBDD1, RHOA, RHOQ, RHOV, RIBC2, RIC3, RICTOR, RIDA, RIMKLB, RIN3, RING1, RIOK1, RMC1, RMDN3,
RMND5A, RNASEH1-DT, RNASEL, RNASET2, RNF121, RNF214, RNF32, RNF32-DT, RNPC3, RNPEPL1, ROCK2, RPAP2, RPE, RPF2, RPIA, RPL10, RPL14, RPL18, RPL21, RPL21P28, RPL22, RPL32P3, RPL35, RPL39, RPL39L,
RPL41, RPL7A, RPL7L1, RPL9, RPP25L, RPP30, RPRML, RPS10, RPS10-NUDT3, RPS16, RPS27L, RPS28, RPS6KA6, RPS6KB1, RRM2B, RRN3, RRP1B, RRP36, RSL1D1, RTL8A, RTL8C, RTTN, RUVBL1, RWDD1, RYR2,
S100A13, S1PR1, SACK1H, SAFB, SALL3, SAMD12, SAMD14, SAMD8, SAMTOR, SANBR, SAP30BP, SAP30L, SARS2, SART1, SASS6, SCAND3, SCFD1, SCG3, SCN8A, SCNM1, SCO1, SCUBE2, SDF2L1, SDHAF1, SDHAP3,
SEC23A, SEC24A, SEC24B, SEC24D, SEC61A2, SEC61G, SELENOM, SELENON, SELENOW, SEMA3C, SEMA3G, SEMA4F, SEMA6C, SENP3, SENP3-EIF4A1, SEPTIN3, SEPTIN7P2, SERAC1, SERGEF, SERHL2, SERINC1, SERTM1, SESN3, SETD2, SF3A1,
SF3B2, SFN, SFSWAP, SFXN4, SGK1, SGO1, SGSH, SH2B1, SH3BGR, SH3PXD2A, SHISA5, SHISAL2A, SHKBP1, SHLD1, SIK1, SIK3, SIPA1, SKAP1, SKP2, SLAIN1, SLC12A9, SLC15A3, SLC15A4, SLC16A5, SLC17A9,
SLC19A1, SLC20A1, SLC22A15, SLC25A11, SLC25A12, SLC25A27, SLC25A4, SLC25A46, SLC25A6, SLC26A11, SLC26A2, SLC27A6, SLC2A14, SLC2A6, SLC30A1, SLC30A4, SLC33A1, SLC35A2, SLC35B1, SLC35B3, SLC35D2, SLC35E2A, SLC35E2B, SLC35F3, SLC38A10,
SLC38A6, SLC38A9, SLC39A1, SLC39A13, SLC39A4, SLC39A9, SLC43A2, SLC44A3, SLC46A3, SLC4A11, SLC50A1, SLC52A2, SLC5A3, SLC66A1, SLC66A1LP, SLC6A11, SLC6A2, SLC6A20, SLC6A6, SLC7A6, SLC7A6OS, SLC9A3-OT1, SLC9A7, SLC9A7P1, SLC9B1,
SLF1, SLX9, SMAD4, SMARCC2, SMDT1, SMG1, SMG7-AS1, SMG9, SMIM11, SMIM13, SMIM20, SMIM26, SMIM29, SMURF2, SMYD4, SNAI1, SNAPC3, SNCAIP, SNHG10, SNHG7, SNHG8, SNORA51, SNORA57, SNORD104, SNORD25,
SNORD60, SNRK, SNRNP200, SNX13, SNX16, SNX17, SNX25, SOD2, SORD, SORT1, SOWAHC, SOX5, SPAG16, SPAG5, SPAG6, SPAG7, SPATA32, SPATA7, SPCS2, SPIDR, SPIRE1, SPMIP4, SPPL2B, SPRTN, SPRYD3,
SPTAN1, SPTSSA, SPTY2D1, SQLE, SRPRA, SRPX, SRRM3, SRSF11, SRXN1, SS18, SSBP1, SSBP3, SSH1, SSH3, SSNA1, SSR4, ST3GAL1, ST3GAL3, ST3GAL6, ST7L, ST8SIA5, STAC, STAG3L3, STAM, STARD4,
STAT1, STIL, STK16, STK25, STX12, STX16, STX16-NPEPL1, STX18, STXBP4, STYXL1, SUGP2, SUGT1P3, SUMO3, SUPT3H, SUPT5H, SUPV3L1, SURF1, SURF4, SUSD1, SUV39H2, SUZ12, SWI5, SYAP1, SYCE2, SYK,
SYNGR1, SYNJ2, SYT13, SZT2, TAF10, TAF12, TAF13, TAF15, TAF1A, TAF2, TAF5L, TAGLN, TALDO1, TANC1, TANGO2, TAPT1-AS1, TATDN1, TATDN3, TBC1D7, TBC1D9B, TBCCD1, TBL3, TCAIM, TCEANC, TCF25,
TCIRG1, TDP2, TDRD10, TEC, TENT4B, TEP1, TEX56P, TFAM, TFF1, TGS1, THAP10, THAP2, THAP6, THAP7-AS1, THAP9, THBS4, THOC6, THOC7, THRAP3, TIAM1, TICAM1, TIGD5, TIGD7, TIMM17A, TIMM8B,
TK1, TKFC, TLCD3A, TLN1, TM2D1, TM6SF2, TM9SF2, TMA7, TMC5, TMED2, TMED8, TMEM106B, TMEM126A, TMEM135, TMEM147, TMEM14B, TMEM150A, TMEM161B, TMEM169, TMEM171, TMEM18, TMEM198, TMEM208, TMEM219, TMEM230,
TMEM234, TMEM248, TMEM250, TMEM253, TMEM267, TMEM37, TMEM39A, TMEM39B, TMEM43, TMEM44, TMEM45B, TMEM69, TMEM74, TMEM87A, TMEM91, TMEM97, TMTC2, TNFAIP8, TNFSF12, TNFSF12-TNFSF13, TNRC6A, TNS3, TOMM7, TONSL, TOP6BL,
TOR1AIP2, TP53BP2, TP53I13, TPP2, TPRA1, TRADD, TRAF2, TRAIP, TRAM1L1, TRAPPC11, TRAPPC13, TRAPPC2L, TRAPPC5, TRAPPC8, TRIM28, TRIM35, TRIM44, TRIM59, TRIM61, TRIM67, TRIM7, TRIP11, TRIP4, TRMT6, TRMT61A,
TRMT61B, TROAP, TRPC4AP, TSC1, TSEN2, TSHZ2, TSLIG3A, TSNAX, TSNAX-DISC1, TSPAN2, TSPAN9, TSR3, TSSK3, TTC13, TTC21B, TTC27, TTC38, TTF2, TTI1, TTK, TTLL11, TTLL7, TTPA, TUBA1C, TUBA4A,
TUBB2A, TUBB2B, TUFM, TUSC2, TUT1, TVP23B, TWF2, TWNK, TXN2, TXNDC12, TXNDC17, TXNL4A, UACA, UBAP1, UBAP2L, UBE3C, UBE3D, UBE4A, UBFD1, UBP1, UBR1, UBTD2, UBXN1, UBXN2A, UEVLD,
UFL1, UFSP2, ULBP3, ULK1, ULK3, UNC50, UNC5C, UNC80, UPF2, UQCC6, UQCR11, UQCRQ, URM1, USE1, USF2, USP10, USP13, USP2, USP25, USP28, USP31, USP32, USP35, USP42, USP44,
USP45, USP53, USP8, USPL1, UTP14A, UTP25, UTP3, VBP1, VCAN, VCF1, VIPR2, VMP1, VPS25, VPS37C, VPS53, VSTM5, VWA8, WASHC2A, WASHC2C, WASHC5, WASL, WBP11, WDFY3, WDPCP, WDR17,
WDR26, WDR33, WDR45, WDR54, WDR7, WDR73, WDR77, WDR83, WDR83OS, WDR86, WDR89, WNT7A, WNT9B, WWTR1-AS1, XBP1, XKR8, XPC, XRRA1, YAE1, YBEY, YES1, YIF1A, YRDC, YTHDF3, YY1AP1,
ZBED11, ZBED4, ZBTB35, ZBTB44, ZBTB49, ZC2HC1A, ZCCHC7, ZCCHC9, ZCRB1, ZDHHC16, ZDHHC18, ZDHHC22, ZDHHC24, ZDHHC3, ZDHHC7, ZER1, ZFAND3, ZFAT, ZFP14, ZFP36, ZFP42, ZFP62, ZFP82, ZFPM1, ZFYVE16,
ZFYVE9, ZHX1-C8orf76, ZKSCAN7, ZKSCAN8, ZMPSTE24, ZMYM2, ZMYM4, ZNF10, ZNF114, ZNF132, ZNF134, ZNF142, ZNF143, ZNF165, ZNF180, ZNF223, ZNF226, ZNF266, ZNF296, ZNF300, ZNF354C, ZNF382, ZNF394, ZNF397, ZNF420,
ZNF425, ZNF426, ZNF438, ZNF445, ZNF460, ZNF470, ZNF496, ZNF501, ZNF502, ZNF510, ZNF512B, ZNF527, ZNF529, ZNF568, ZNF573, ZNF575, ZNF614, ZNF615, ZNF620, ZNF621, ZNF677, ZNF684, ZNF687, ZNF71, ZNF710,
ZNF74, ZNF740, ZNF747, ZNF75A, ZNF761, ZNF764, ZNF770, ZNF774, ZNF780B, ZNF789, ZNF816, ZNF816-ZNF321P, ZNF829, ZNF833P, ZNF875, ZNHIT3, ZNHIT6, ZPR1, ZRSR2, ZSCAN21, ZSCAN22, ZSWIM8, ZWILCH, ZZEF1
